# regulation of circadian sleep/wake cycle, non-rem sleep

Organism: Homo sapiens
Source: Harmonizome dataset GO Biological Process Annotations
Set type: biological process
Association: gene-biological process associations from curated gene annotations
Measurement: association by literature curation

Any process that modulates the frequency, rate or extent of non-rapid eye movement sleep. (Gene Ontology, GO_0045188)

Genes (7):
- ADA (adenosine deaminase)
- ADORA1 (adenosine A1 receptor)
- ALB (albumin)
- CHRNB2 (cholinergic receptor nicotinic beta 2 subunit)
- GHRL (ghrelin and obestatin prepropeptide)
- IL6 (interleukin 6)
- NPY2R (neuropeptide Y receptor Y2)

Link: http://amigo.geneontology.org/amigo/term/GO:0045188
